Organism: Homo sapiens
Source: Enrichr library Azimuth 2023
Set type: marker genes of a cell type
Resource: https://azimuth.hubmapconsortium.org/

Genes (9):
- ABCB1 (ATP binding cassette subfamily B member 1)
- ACKR1 (atypical chemokine receptor 1 (Duffy blood group))
- RAMP3 (receptor activity modifying protein 3)
- CALCRL (calcitonin receptor like receptor)
- CYYR1 (cysteine and tyrosine rich 1)
- IGFBP5 (insulin like growth factor binding protein 5)
- NALF1 (NALCN channel auxiliary factor 1)
- EPHB4 (EPH receptor B4)
- TSHZ2 (teashirt zinc finger homeobox 2)

Gene list: Heart-L2-Venous Endothelial
